Relations of Homo sapiens PRTN3 in MSigDB transcription factor motif sets, through Pathway Commons

PRTN3 has its expression controlled by GABPA; GABPB2; STAT1.